Exostosis of the external auditory canal
Homo sapiens, Human Phenotype Ontology gene annotations

A benign bony growth projecting outward from a bone surface within the external auditory canal.

Identifier: HP:0004459
Synonyms: External auditory canal exostoses
Parent terms: is a Abnormal auditory canal morphology; is a Neoplasm of the outer ear; is a Exostoses

Genes with this phenotype in their diseases (3):
- CHRNG (cholinergic receptor nicotinic gamma subunit): autosomal recessive multiple pterygium syndrome (OMIM:265000)
- IPO8 (importin 8): VISS syndrome (OMIM:619472, 1/9)
- AKT1 (AKT serine/threonine kinase 1): Proteus syndrome (ORPHA:744, frequent)
